SLC6A20 (Homo sapiens): relations recorded in curated interaction databases

SLC6A20 interacts with ACE2 (BioGRID) [PMID 888800000967]; ACSF2 (BioGRID) [PMID 33961781]; ADAMTSL4 (IntAct/BioGRID) [PMID 25416956]; ATP8A1 (BioGRID) [PMID 33961781]; CALHM4 (BioGRID) [PMID 33961781]; CYSRT1 (IntAct/BioGRID) [PMID 32296183]; FITM2 (BioGRID) [PMID 33961781]; GPR89A (BioGRID) [PMID 33961781]; GPR89B (BioGRID) [PMID 33961781]; H3-7 (BioGRID) [PMID 33961781]; HEPHL1 (BioGRID) [PMID 33961781]; KRTAP1-1 (IntAct/BioGRID) [PMID 32296183]; KRTAP10-1 (BioGRID) [PMID 25416956]; KRTAP10-3 (BioGRID) [PMID 25416956]; KRTAP10-5 (IntAct/BioGRID) [PMID 25416956]; KRTAP10-7 (IntAct/BioGRID) [PMID 25416956]; KRTAP10-8 (IntAct/BioGRID) [PMID 25416956, 32296183]; KRTAP10-9 (IntAct/BioGRID) [PMID 25416956]; LPCAT3 (BioGRID) [PMID 33961781]; LRRC15 (BioGRID) [PMID 33961781]; MT-ATP8 (BioGRID) [PMID 33961781]; NAT14 (BioGRID) [PMID 33961781]; NBPF19 (BioGRID) [PMID 32296183]; NOTCH2NLA (IntAct/BioGRID) [PMID 25416956, 32296183]; NOTCH2NLC (IntAct) [PMID 32296183].
SLC6A20 interacts with RFT1 (BioGRID) [PMID 33961781]; S100A3 (BioGRID) [PMID 33961781]; SLC7A3 (BioGRID) [PMID 33961781]; TEX2 (BioGRID) [PMID 33961781]; TLCD2 (BioGRID) [PMID 33961781]; TMEM186 (BioGRID) [PMID 33961781]; TMEM242 (BioGRID) [PMID 33961781]; VSIG8 (BioGRID) [PMID 33961781].